Term: mast cell
Species: Homo sapiens
Database: TISSUES (Jensen lab), knowledge channel; confidence from 1 to 5
Description: A large cell that occurs especially in connective tissue and has basophilic granules containing substances (as histamine and heparin) which mediate allergic reactions.
Identifier: BTO:0000830
Parent terms: is a connective tissue
Aspect: BrendaTissueOBO

Genes annotated directly: confidence 4, UniProtKB-RC (4):
- CPA3 (carboxypeptidase A3)
- ARHGAP18 (Rho GTPase activating protein 18)
- FCER1A (Fc epsilon receptor Ia)
- CADM1 (cell adhesion molecule 1)
